Organism: Mus musculus
Source: Rat Genome Database disease ontology annotations
Evidence codes: IAGP association of genotype and phenotype

Genes annotated directly (1):
- Braf (B-Raf proto-oncogene, serine/threonine kinase): IAGP PMID:25704541

Disease: bile duct adenoma
A biliary tract benign neoplasm that results in a small firm white nodule with multiple bile ducts that are located in a fibrous stroma.
Identifier: DOID:5381
Synonyms: Bile Duct Adenomas; cholangioadenoma; Cholangioma; Cholangiomas
Parent terms: is a adenoma; is a Bile Duct Neoplasms
